Organism: Mus musculus
Source: Gene Ontology annotations
Aspect: biological process
Evidence codes: IMP mutant phenotype; ISO sequence orthology

Genes annotated directly (1):
- Atpsckmt (ATP synthase C subunit lysine N-methyltransferase): involved in, IMP PMID:30530489; ISO

GO term: positive regulation of proton-transporting ATP synthase activity, rotational mechanism
Any process that activates or increases the frequency, rate or extent of proton-transporting ATP synthase activity, rotational mechanism.
Identifier: GO:1905273
Synonyms: positive regulation of H+-transporting ATP synthase activity; positive regulation of hydrogen ion translocating F-type ATPase activity; positive regulation of hydrogen ion transporting ATP synthase activity, rotational mechanism; positive regulation of hydrogen ion transporting two-sector ATPase activity; up regulation of H+-transporting ATP synthase activity; up regulation of hydrogen ion translocating F-type ATPase activity
Parent terms: is a positive regulation of ligase activity; is a positive regulation of cation channel activity
